Organism: Mus musculus
Source: DIANA-TarBase v9

Targets supported by HITS-CLIP (6):
- Ccne2 (cyclin E2)
- Chd7 (chromodomain helicase DNA binding protein 7)
- Furin (furin, paired basic amino acid cleaving enzyme)
- Psme3 (proteaseome (prosome, macropain) activator subunit 3 (PA28 gamma, Ki))
- Tedc1 (tubulin epsilon and delta complex 1)
- Tle3 (transducin-like enhancer of split 3)

microRNA: mmu-miR-7079-5p
